Organism: Sus scrofa
Source: Gene Ontology annotations
Aspect: biological process
Evidence codes: IEA electronic annotation

Genes annotated directly: involved in, IEA (6):
- FRMPD1 (FERM and PDZ domain containing 1)
- GET1 (guided entry of tail-anchored proteins factor 1)
- MACF1 (microtubule actin crosslinking factor 1)
- NPC1 (NPC intracellular cholesterol transporter 1)
- RAB11A (RAB11A, member RAS oncogene family)
- SYNE3 (spectrin repeat containing nuclear envelope family member 3)

Further genes annotated to more specific terms (140):
- SPTBN1 (spectrin beta, non-erythrocytic 1)
- TMEM126A (transmembrane protein 126A)
- BLZF1 (basic leucine zipper nuclear factor 1)
- BCS1L (BCS1 homolog, ubiquinol-cytochrome c reductase complex chaperone)
- EMC1 (ER membrane protein complex subunit 1)
- RTP4 (receptor transporter protein 4)
- SCRIB (scribble planar cell polarity protein)
- ZDHHC6 (zinc finger DHHC-type palmitoyltransferase 6)
- CD24
- EMC2 (ER membrane protein complex subunit 2)
- MTX1 (metaxin 1)
- VPS37A (VPS37A subunit of ESCRT-I)
- HSPA5 (heat shock protein family A (Hsp70) member 5)
- SRP14 (signal recognition particle 14)
- GOLPH3L (golgi phosphoprotein 3 like)
- WDR83OS (WD repeat domain 83 opposite strand)
- LOC100738720 (myelin and lymphocyte protein)
- GET3 (guided entry of tail-anchored proteins factor 3, ATPase)
- SGTB (small glutamine rich tetratricopeptide repeat co-chaperone beta)
- Sus scrofa (pig) Metazoan signal recognition particle RNA (ENSSSCG00000023774.3)
- EMC9 (ER membrane protein complex subunit 9)
- PEX19 (peroxisomal biogenesis factor 19)
- SEC61B (SEC61 translocon subunit beta)
- SEC61G (SEC61 translocon subunit gamma)
- VPS37D (VPS37D subunit of ESCRT-I)
- MAL (mal, T cell differentiation protein)
- RTP3 (receptor transporter protein 3)
- SRP72 (signal recognition particle 72)
- PEX16 (peroxisomal biogenesis factor 16)
- ZDHHC19 (zinc finger DHHC-type palmitoyltransferase 19)
- ANK3 (ankyrin 3)
- MICALL1 (MICAL like 1)
- GOLGA4 (golgin A4)
- SYS1 (SYS1 golgi trafficking protein)
- MTX3 (metaxin 3)
- EMC6 (ER membrane protein complex subunit 6)
- SRP54 (signal recognition particle 54)
- ZDHHC14 (zinc finger DHHC-type palmitoyltransferase 14)
- TRAM1 (translocation associated membrane protein 1)
- Sus scrofa (pig) Metazoan signal recognition particle RNA (multiple genes)
- ZDHHC15 (zinc finger DHHC-type palmitoyltransferase 15)
- GOLGA7 (golgin A7)
- GORASP1 (golgi reassembly stacking protein 1)
- RAB5IF (RAB5 interacting factor)
- PHAF1 (phagosome assembly factor 1)
- MYO1C (myosin IC)
- MTCH1 (mitochondrial carrier 1)
- PEX26 (peroxisomal biogenesis factor 26)
- Sus scrofa (pig) Metazoan signal recognition particle RNA (ENSSSCG00000024209.3)
- NSG1 (neuronal vesicle trafficking associated 1)
- SEC63 (SEC63 homolog, protein translocation regulator)
- MMGT1 (membrane magnesium transporter 1)
- RAB3GAP1 (RAB3 GTPase activating protein catalytic subunit 1)
- OPTN (optineurin)
- LOC100626015 (BOS complex subunit NOMO1)
- CAMLG (calcium modulating ligand)
- RAB8B (RAB8B, member RAS oncogene family)
- CHM (CHM Rab escort protein)
- AQP11 (aquaporin 11)
- CHMP4A (charged multivesicular body protein 4A)
- ZDHHC20 (zinc finger DHHC-type palmitoyltransferase 20)
- RTP1 (receptor transporter protein 1)
- SRP19 (signal recognition particle 19)
- Sus scrofa (pig) Metazoan signal recognition particle RNA (ENSSSCG00000033205.2)
- PREPL (prolyl endopeptidase like)
- GOLGA7B (golgin A7 family member B)
- ARFRP1 (ADP ribosylation factor related protein 1)
- NACA (nascent polypeptide associated complex subunit alpha)
- ZDHHC1 (zinc finger DHHC-type containing 1)
- ANKRD13C (ankyrin repeat domain 13C)
- RAB8A (RAB8A, member RAS oncogene family)
- ZDHHC21 (zinc finger DHHC-type palmitoyltransferase 21)
- VAMP7 (vesicle associated membrane protein 7)
- TMEM147 (transmembrane protein 147)
- NACAD (NAC alpha domain containing)
- ZDHHC11 (zinc finger DHHC-type containing 11)
- WNK1 (WNK lysine deficient protein kinase 1)
- TRAM2 (translocation associated membrane protein 2)
- ATAD1 (ATPase family AAA domain containing 1)
- GRIN3B (glutamate ionotropic receptor NMDA type subunit 3B)
- MAIP1 (matrix AAA peptidase interacting protein 1)
- TRAM1L1 (translocation associated membrane protein 1 like 1)
- ZDHHC7 (zinc finger DHHC-type palmitoyltransferase 7)
- NCF1 (neutrophil cytosolic factor 1)
- TRARG1 (trafficking regulator of GLUT4 (SLC2A4) 1)
- EMC3 (ER membrane protein complex subunit 3)
- Sus scrofa (pig) Metazoan signal recognition particle RNA (ENSSSCG00000024387.2)
- SEC62 (SEC62 homolog, preprotein translocation factor)
- SRP68 (signal recognition particle 68)
- EMC8 (ER membrane protein complex subunit 8)
- ZDHHC18 (zinc finger DHHC-type palmitoyltransferase 18)
- RTP5 (receptor transporter protein 5 (putative))
- A0A5G2R2A0
- RAB11FIP3 (RAB11 family interacting protein 3)
- LOC102723301 (RNA, 7SL, cytoplasmic 1)
- ISG15 (ISG15 ubiquitin like modifier)
- NSF (N-ethylmaleimide sensitive factor, vesicle fusing ATPase)
- EMC10 (ER membrane protein complex subunit 10)
- VPS37C (VPS37C subunit of ESCRT-I)
- GORASP2 (golgi reassembly stacking protein 2)
- GRIP2 (glutamate receptor interacting protein 2)
- EMC4 (ER membrane protein complex subunit 4)
- BAG6 (BAG cochaperone 6)
- ZDHHC22 (zinc finger DHHC-type palmitoyltransferase 22)
- RAB3GAP2 (RAB3 GTPase activating non-catalytic protein subunit 2)
- CCDC47 (coiled-coil domain containing 47)
- OXA1L (OXA1L mitochondrial inner membrane protein)
- SEC61A1 (SEC61 translocon subunit alpha 1)
- NCLN (nicalin)
- COX18 (cytochrome c oxidase assembly factor COX18)
- ZDHHC3 (zinc finger DHHC-type palmitoyltransferase 3)
- PEX3 (peroxisomal biogenesis factor 3)
- ZDHHC24 (zinc finger DHHC-type containing 24)
- LOC102164641 (zDHHC palmitoyltransferase 4)
- GGA3 (golgi associated, gamma adaptin ear containing, ARF binding protein 3)
- TMCO1 (transmembrane and coiled-coil domains 1)
- GET4 (guided entry of tail-anchored proteins factor 4)
- ERBIN (erbb2 interacting protein)
- VPS37B (VPS37B subunit of ESCRT-I)
- VPS35 (VPS35 retromer complex component)
- GGA2 (golgi associated, gamma adaptin ear containing, ARF binding protein 2)
- RAB26 (RAB26, member RAS oncogene family)
- RAB3IP (RAB3A interacting protein)
- RTP2 (receptor transporter protein 2)
- SRP9 (signal recognition particle 9)
- Sus scrofa (pig) Metazoan signal recognition particle RNA (ENSSSCG00000026069.3)
- SLC10A3 (solute carrier family 10 member 3)
- EXOC4 (exocyst complex component 4)
- TOMM70 (translocase of outer mitochondrial membrane 70)
- ZDHHC9 (zinc finger DHHC-type palmitoyltransferase 9)
- SRPRA (SRP receptor subunit alpha)
- ATP13A1 (ATPase 13A1)
- SGTA (small glutamine rich tetratricopeptide repeat co-chaperone alpha)
- ZDHHC2 (zinc finger DHHC-type palmitoyltransferase 2)
- RAB34 (RAB34, member RAS oncogene family)
- VAMP5 (vesicle associated membrane protein 5)
- CHML (CHM like Rab escort protein)
- SSR3 (signal sequence receptor subunit 3)
- ZDHHC23 (zinc finger DHHC-type palmitoyltransferase 23)
- KRT18 (keratin 18)

GO term: establishment of protein localization to membrane
The directed movement of a protein to a specific location in a membrane.
Identifier: GO:0090150
Synonyms: establishment of protein localisation in membrane; establishment of protein localization in membrane
Parent terms: is a establishment of protein localization; is a localization within membrane
Child terms with annotated genes: protein targeting to membrane (70); protein transport into membrane raft (1); protein import into peroxisome membrane (5); protein insertion into membrane (42); establishment of protein localization to plasma membrane (29); establishment of protein localization to endoplasmic reticulum membrane (2); neurotransmitter receptor transport to plasma membrane (7); extraction of mislocalized protein from membrane (2); establishment of protein localization to postsynaptic membrane (6)
